Mefenamic acid
Homo sapiens, Harmonizome dataset HMDB Metabolites of Enzymes

An aminobenzoic acid that is anthranilic acid in which one of the hydrogens attached to the nitrogen is replaced by a 2,3-dimethylphenyl group. Although classed as a non-steroidal anti-inflammatory drug, its anti-inflammatory properties are considered to be minor. It is used to relieve mild to moderate pain, including headaches, dental pain, osteoarthritis and rheumatoid arthritis. (Chemical Entities of Biological Interest Ontology, CHEBI_6717)

Link: http://www.hmdb.ca/metabolites/HMDB14922
Set type: metabolite
Association: protein-metabolite associations by manual literature curation
Measurement: association by literature curation

Genes (4):
PTGS2, PTGS1, CYP2C9, CYP2C8
